Set: carboxylic acid transmembrane transporter activity (GO:0046943)
Species: Saccharomyces cerevisiae
Database: YeastEnrichr library GO Molecular Function 2018
Set type: genes annotated to a Gene Ontology molecular function

Genes (21):
AGP1, AGP3, AQR1, AVT1, AVT2, AVT3, AVT4, AVT5, AVT6, AVT7, BAP2, BAP3, DIC1, DIP5, GAP1, GNP1, JEN1, ODC1, ODC2, TAT1, TNA1
